# L-tryptophan biosynthetic process

Organism: Candidozyma auris
Source: Gene Ontology annotations
Aspect: biological process
Evidence codes: IEA electronic annotation

The chemical reactions and pathways resulting in the formation of L-tryptophan, the chiral amino acid 2-amino-3-(1H-indol-3-yl)propanoic acid; L-tryptophan is synthesized from chorismate via anthranilate.

Genes annotated directly (2):
- CJI97_003855: acts upstream of or within, IEA
- CJI97_000379: acts upstream of or within, IEA

Identifier: GO:0000162
Synonyms: aromatic amino acid family biosynthetic process, anthranilate pathway; L-tryptophan anabolism; L-tryptophan biosynthesis; tryptophan formation
Parent terms: is a aromatic amino acid biosynthetic process; is a indolalkylamine biosynthetic process; is a erythrose 4-phosphate/phosphoenolpyruvate family amino acid biosynthetic process
